# Multiple Fractures

Organism: Rattus norvegicus
Source: Rat Genome Database disease ontology annotations
Evidence codes: ISO sequence orthology

Injuries involving the breaking of either several bones or one bone in two or more places.

Genes annotated directly (1):
- Alpl (alkaline phosphatase, biomineralization associated): ISO from ClinVar PMID:25741868

Identifier: DOID:9007618
Synonyms: multiple bone fractures; multiple fractures
Parent terms: is a Multiple Trauma; is a Bone Fractures
